Organism: Homo sapiens
Source: Rat Genome Database disease ontology annotations
Evidence codes: EXP inferred from experiment; IAGP association of genotype and phenotype; IEP expression pattern; ISO sequence orthology; ISS sequence or structural similarity

Genes annotated directly (4):
- EPB41 (erythrocyte membrane protein band 4.1): IAGP from ClinVar; IEP PMID:17994571; ISS from MouseDO
- SLC4A1 (solute carrier family 4 member 1 (Diego blood group)): EXP from CTD PMID:1737855; IAGP from ClinVar PMID:10745622; IAGP from ClinVar PMID:11149111; 5 more
- SPTA1 (spectrin alpha, erythrocytic 1): ISO PMID:11154235
- SPTB (spectrin beta, erythrocytic): EXP from CTD PMID:1975598

Further genes annotated to more specific terms (2):
- AMMECR1 (AMMECR nuclear protein 1)
- HAGH (hydroxyacylglutathione hydrolase)

Disease: hereditary elliptocytosis
A hematopoietic system disease characterized by oval or elliptical red blood cells, slight or absent hemolysis with little or no anemia; splenomegaly is often present.
Identifier: DOID:2373
Synonyms: congenital elliptocytosis; hereditary elliptocytoses; hereditary ovalocytosis; ovalocytosis
Parent terms: is a congenital hemolytic anemia
Child terms with annotated genes: hereditary pyropoikilocytosis (2); midface hypoplasia, hearing impairment, elliptocytosis, and nephrocalcinosis (1); Glyoxalase II Deficiency (1); Elliptocytosis 2 (1); Elliptocytosis 3 (1); Elliptocytosis 1 (1); Ovalocytosis, Malaysian-Melanesian-Filipino Type (1)
